Organism: Homo sapiens
Source: Harmonizome dataset CCLE Cell Line Gene Expression Profiles
Set type: cell line
Association: gene-cell line associations by differential expression of gene across cell lines
Measurement: gene expression by microarray

High expression (657):
GHRH, PJVK, WTAP, TOPORS, ANKRD18A, KATNA1, ZFP90, BRD3, HDAC2, KDM5A, TULP4, GTF2H5, POU2F1, BRWD3, CAMSAP1, IGSF9, RAB14, PRRC2C, MAGEE1, ASH1L, RNF146, CNTLN, POGZ, ZNF606, SLITRK4,
FSIP2, SCN1A, KRTAP3-2, KCNH8, CPNE4, FBXO21, ZFP37, KLHL9, MIAT, TSPYL4, ADAM1A, FAM120B, ZXDC, FUT9, ZNF135, ALDH9A1, BLZF1, KHDC4, ZNF347, RNF217-AS1, SNHG28, BBX, STOX1, TCEAL2, ZIC3,
CUX2, SERBP1, NIPBL, HECA, USP6, AFDN, ZNF84, ARMCX4, UPF3B, ZNF234, ZNF483, ZNF232, HCN3, NTF3, GATAD2B, DNAJA1, KAT6A, PABPC4L, ZNF662, ONECUT2, POGK, ISL1, SIX4, UBQLN2, TRAF3IP2-AS1,
ZFP14, ZBTB33, DDX5, DYNC1LI2, CELSR3, LOC440173, PYGO2, PHF2, TUSC1, SIAH1, ZYG11B, PLAA, PUM1, ZMYM2, RNF38, SCAI, BCLAF1, SMAD9, HSF2, ZNF124, WDFY3-AS2, ZNF667, ZBTB6, KCNT2, ZNF711,
CCP110, COL9A2, MYO3A, LOC286437, CEP72, GAD2, ZNF345, PDCL, WDFY3, TAGLN3, ZNF462, TRO, DLL4, ZNF583, SNAPC4, SUCO, RABGAP1, RSPO2, TSC1, LOC100130357, PABPC5, LHX3, PPP6C, CDKN1B, ZNF189,
EXOSC2, KLHL20, UNC119B, ZNF260, KLHL1, PCDHB15, LOC100294362, PIGC, SCAF8, RBM8A, DBIL5P2, MBNL3, SHPRH, NASP, CHL1, FBXW2, LINC00242, ZNF776, AGPAT4, PSIP1, PCDHA9, UNK, MTURN, CDKN1C, ZNF518B,
SYT14, FRAS1, PLEKHG4B, MAGEE2, USP21, KRTAP3-1, KLHL24, EFCAB7, PHLPP2, TADA1, VPS45, REV3L, ELP1, PGBD5, ZNF793, TMEM181, ARHGEF26, TDRD6, INTS3, ECHDC2, PLEKHM3, GORAB, MRPS14, SNCAIP, EPC2,
SLTM, ZNF764, ZMAT1, KRT40, RIT1, CNKSR2, SVBP, SMAD4, ZNF83, PHF10, OVOL2, MSX1, INIP, CFAP44, CCDC14, GAPVD1, TPM3, NAP1L3, CPLANE1, MPPED1, DSCAM, THOC2, RAB9B, PTAR1, ARID4B,
ZNF223, RC3H1, IPO9, GFOD2, KPNA5, KIFAP3, ZNF529, TOPBP1, RRAGA, SAXO6, L3MBTL3, ZNF611, YIPF6, LOC100147773, SLC25A44, SIX1, MEX3A, ZNF765, PPM1D, BAZ2B, RTL6, SLC25A14, FLJ38717, ZNF320, ZSCAN23,
SBNO1, ADRA2A, METTL18, PHIP, SET, VEZF1, KRTAP3-3, TBX19, EBF3, ZDBF2, SMU1, DCHS1, GON4L, WDR19, FIG4, LINC00685, SYT11, BRAP, LRCH2, ACADL, REPS1, CASP8AP2, BEST3, DCUN1D2, ZC3H4,
ATMIN, GPRASP3, TBP, ATRX, TRMT11, GABARAPL2, VANGL2, BICRA, SKP1, UBXN7, TAL2, CEP162, UPRT, TCF12, ZNF618, RLF, TOX3, MED13, PRRC2B, SUDS3, CHTOP, MSL2, ZFP1, PCF11, TAFA1,
ZNF510, GPR161, SETX, USF3, KRABD4, TSPYL1, FLJ22184, USP37, C2CD5, DEUP1, TMEM35A, EXO5, TMSB15B, MAGEL2, AGPAT4-IT1, CCDC39, LINC00526, ARGLU1, WNK3, ZNF329, FAM131B, PCDHB9, CACNA1B, LRRC3B, ZNF264,
ZXDA, HBS1L, POLA1, SLC35E2A, MECP2, KLHL42, DCAF6, RSPH3, ZNF701, PRR18, LUC7L3, DCAF12L2, LOC728392, RPS6KA6, CAND1, ERCC6L2, PPIL4, PIK3R3, SOX1, RNF20, CLXN, BTF3L4, ZNF785, ST6GAL2, KDM3B,
ZSCAN18, ARMCX1, SYN2, YTHDC1, LRTM3, ZFP30, VPS72, DLX5, ZNF445, FMR1, ZNF660, COP1, ARL9, MATCAP1, TRIM13, GOLGB1, LYSMD1, IRX2, TMEM242, ZNF638, GALR1, RAB3IP, ZNF182, MGC16142, BEND3,
HYMAI, FAM184A, PCDH11X, TARDBP, MYCL, ACAT2, SMARCC2, ZNF204P, ZNF300, ZBTB18, MAGEF1, SERAC1, ZNF579, DENND4C, H1-10, BOC, NOL4, HACE1, ASTN2, MAF, GLT1D1, ID4, KIAA1549, ZNF292, POU2AF3,
SNX27, GKAP1, CLK2, ZNF184, CAAP1, PJA1, EPM2AIP1, SLC25A48, SV2A, ELAVL2, RBMX, ZSCAN29, NMNAT3, CCDC171, ZNF235, ZNF287, VPS13A, DCAF10, GSK3B, ZNF536, ZNF268, BSN, KANSL2, TMEM74, HSPBAP1,
CNOT6, AFG3L1P, CFAP20, TBX22, DYNLT1, CACYBP, BUB3, L1TD1, PCDH11Y, SPIN3, DBR1, ZNF439, IST1, ZNF280C, PIGM, MTCL3, MPHOSPH8, NAB1, MED23, SEPHS1, PP12719, ELF2, L3MBTL4, ZNF664, RASGEF1B,
RPRD2, ZNF607, BRD3OS, ARL6IP1, ADGRF2P, GPR107, FGFBP2, CYYR1, KIAA0232, TRIT1, PACRG, KIAA0087, FGF9, LRP6, SYCP2L, ARID1B, CDKN2B-AS1, RBM18, TMSB15A, PCDH19, PPP1R17, MBD5, HCG11, ULK1, C3orf62,
DGCR8, ZIC5, AK3, ZBTB8B, DOP1A, PGAP1, TBC1D32, FIRRM, RPRM, PDE11A, HMX2, DLK1, ALKAL2, SORCS3, APPBP2, CRISP2, BRD7, PTPRO, LOC100379224, ANKRD10, SPMIP6, ZNF816, FOXI1, IQCN, ABL1,
PENK, NEXMIF, AMH, RADX, PROM1, MAGEH1, DUSP8, ZNF548, HECTD2, MCM2, SLC25A25, MCF2L2, HTATSF1, INPP5E, RCAN2, VTA1, SNAP91, SH3GL1P2, DOK6, HCRTR2, HMGCLL1, BEX4, CAHM, ZFHX3, LMO4,
ZNF324, SETBP1, ELOVL4, DLX6, RICTOR, BDH2, PCMT1, POGLUT1, TTF1, TMEM67, RBM10, COLCA1, BCOR, ZNF222, HMGB3, MPDZ, NNAT, PIN4, DRAXIN, ZBTB5, WASF1, FLJ21369, POLB, CCDC191, DMWD,
HUWE1, POU4F1, EFS, ASB3, ZNF397, OTULINL, SRSF6, ZNF24, DHX40, FAXC, PWAR5, TAS2R10, MAP3K4, INSM1, ZNF48, SUPT20H, DDHD2, USH2A, ATCAY, SMIM8, PRR12, BEND5, ZSCAN26, HTR2C, C3orf70,
PCP4, ZFP3, STAG2, KDM4A, ZPBP, ZIC1, PNISR, MED17, PEBP1, OFD1, FAN1, C1orf226, AHI1, ZDHHC13, MED12, ARHGEF9, SAP30L, GXYLT1, ZNF594, LOC100129550, SNTN, BPTF, LCORL, DYNLRB2, GARRE1,
ATAD2B, ZNF610, BEX2, ZNF493, PXMP2, MEGF9, SNX4, ARHGEF26-AS1, HCN1, HNRNPM, ZNF230, SH3GL2, KCNA1, ALMS1, GOLPH3L, SPHKAP, IQCB1, CDKN2C, RIMS3, ECRG4, ERICH3, MRAP2, ASXL3, SATB2, KRABD2,
BARX1, PWWP2A, CRAMP1, CRHBP, IFT81, ZNF10, SRRM4, GBA2, HES5, APOLD1, SLC17A6, FYN, ZNF225, NDUFB11, LENG8, SNX16, SF3B3, RSRC2, BCL11B, USP9X, RBM12B, GABPB1-IT1, AP3B2, ITGB3BP, ZNF33A,
FBXO45, NUF2, ZNF547, RAVER2, ZNF567, MARK1, SLC9A3-OT1, SCYL3, ZNF407, HOXA2, PDZRN4, ANKRD45, DCAF12, ZNF420, LOC100506124, TCEAL7, NKX2-1-AS1, C2orf80, ZBTB43, STK38L, MAEL, MRPL18, NSD3, TERF2IP, WNK1,
ZNF669, FBXO5, CACNB2, USP1, NUDT9P1, RSBN1, CDK20

Low expression (904):
TOMM7, INSL3, LMNTD2, TMIE, STYXL2, NAPSA, IKBKE, NHLRC4, RNF26, OXA1L, LOC100506272, MCRIP2, RGS14, MRPL10, ALDOA, RFX2, SDS, SIGLEC8, FLYWCH1, IHH, CTNNA3, GPR137, CST5, KRTDAP, TRMT1,
SYT2, SERPINA5, LOC284379, GMPPA, HS3ST6, CHCHD2, LY86, ACOD1, PNPLA2, IMP4, TSPAN32, DENND1C, LILRA3, BOLA3, RNF148, SEPTIN2, PGC, CLEC4GP1, MYCBPAP, C8B, MPG, FTCD, FUT6, SLC39A14, PCYT1A,
ANP32CP, MPP2, GOLGA6L2, SLC52A2, DNMT3L, LRRC74A, MASP2, LOC100507562, CARNS1, GLRA2, CD300C, TMEM248, CAMK1G, SAMD10, OGFR, NDUFV3, TPCN1, CLPB, KCNK9, CNN2, MICOS13, DPAGT1, TMUB1, INKA1, PCDH1,
SRARP, KLK14, LAMB4, TMEM222, MDN1, EML3, TPSD1, SLC35C1, TM9SF4, AGAP2, RARA, FASTKD4, ESR1, LINC01547, DMBX1, MRPL40, SMTN, NOP10, HMGB4, SLX9, H1-7, BNIP1, MIR1-1HG, NPR1, TMEM161A,
MSRB1, TTLL9, SCN4A, EXTL1, POLDIP2, MCMDC2, OPTC, PKMYT1, ALOX12P2, LAIR1, NR1D1, GNAO1-AS1, KRT73, CCDC170, HSPA12B, ABTB2, CCDC134, PGAP6, CTRB2, GSDMC, LRCH4, PGAM5, SFTPA2, EXOSC4, RGS11,
PRDM11, NAGLU, HMHB1, CFAP74, C10orf71, TSGA10IP, LOC100507054, GPR37L1, AGER, RAB5C, ADAM7, HMBS, POU3F3, CMKLR1, PPP1R9B, NADK, SNAI1, PHYHD1, PTK2B, CCN5, CREB3L1, IL16, PEX16, ADAM15, TMX2,
SLC45A3, RHOXF1, TMEM102, C1QB, ERGIC3, MFSD12, LTBP4, KRT31, IL19, LOC100506371, LOC285593, FOXN1, PODN, PTGDS, PDIA6, SCYL1, DDOST, TMEM259, LINC00028, EVI5L, TTLL6, SLC29A1, NCR3, CCDC88B, SND1,
SPATA31E1, GPI, SREBF1, YIF1B, HHIPL2, PAPPA2, CSKMT, GRINA, KLK7, IL36A, RILP, GAL3ST3, HIGD2A, NAA60, MAGIX, SPDEF, PNPO, KLLN, SRXN1, JARID2-AS1, LOC152225, ENDOV, ACTG2, MECR, ASL,
CNTFR, R3HDM4, CACNA2D4, SDHD, SELENOF, LRRC59, ICAM3, ARHGEF38, PLEC, CHPF, ZFPL1, WFDC8, GTSF1, CLEC1B, DPP9, TAF6L, RNH1, PADI3, SLC17A3, TMEM59L, MYH11, IL12RB1, AMDHD2, GPR27, RELB,
MAPKAPK3, PTPRU, IGSF6, CDSN, TRAP1, LOC283194, PXMP4, XRRA1, EEF1E1, FAM171A2, CD6, NOC2L, B4GALT7, MRPS33, DR1, TUT1, GDF2, LOC338963, GHITM, PDZD7, CLCF1, FOLR1, CCRL2, BABAM2, NUDT22,
CRYBA4, MGAT5, MUC6, KRT38, HADHB, NFS1, EMILIN1, CNIH1, SERPINA6, TIRAP, METRN, ROM1, CFAP157, ART1, CYB561D2, MYLK2, COL23A1, ADIPOQ, GSS, NCCRP1, STAT6, LINC02912, C11ORF48, OR8D2, EEF1D,
SLC16A8, RETSAT, GPAA1, SPATA31G1, MYO1A, RETN, PLBD2, SEC16B, AK8, PRELP, GABRQ, TSGA13, TOP1MT, TEX264, WFIKKN1, CCDC85B, TFEB, STARD3, RARRES2, PDE6A, SIGLEC1, OPN1SW, NAA20, THAP4, TRH,
TRAPPC3, DGCR5, BSND, GPR108, ZDHHC5, APCDD1L, SUSD2, ZAR1, RAX, CA14, GZMH, MPV17, FAM174C, SGSM3, TYW1, HAMP, C8A, TGM5, SAGE1, LELP1, TANGO6, NLGN2, HLA-F-AS1, SIPA1, GUCA2A,
OR1F2P, GSTK1, TBL2, ALKBH7, TG, AGRN, PVT1, LINGO3, REX1BD, CSNK1G2-AS1, PTDSS2, LILRB5, CYTL1, RLN1, XCR1, PDGFRB, TBC1D26, IFFO2, HPN, ICOSLG, ATG4B, KIF26B, GNB2, PIEZO1, KCNA10,
DEFB118, NLE1, PSMD3, ACVRL1, CARD10, KRTAP4-8, RAB1B, ANKRD60, NHEJ1, CLCN7, PKNOX2, TPGS1, ARHGAP1, ART5, ADAMTS12, PABPC3, LOC100505942, ESRRB, KEL, HLA-G, ANGPTL4, GPR50, SLC22A12, HSP90AB1, SHARPIN,
CD33, ZGPAT, PHEX, SLC19A1, C20orf203, GRK2, LINC00310, CCDC9, VSTM1, AUP1, RHPN1-AS1, CIROZ, CST8, ACTB, CTSG, ISOC2, TMEM160, BICDL2, BMP8A, CFAP107, OTX1, ZBTB7A, MYBPC3, CIB3, INPP5K,
TNFRSF1B, BEST2, CACNG8, ADAM20, MPV17L2, TMED3, DUOXA2, BCL2L13, CTSD, ABCA2, TRIM5, C5AR1, PYCR3, LGALS1, G6PC3, ASMT, CCDC185, PSG4, DPPA2, LINC00545, THRA, ADRM1, CYP4F2, GAS2L1, LOC100128653,
DOK3, CASKIN1, SHBG, SIRPB1, SLC5A5, SLC5A9, POLD4, UCN, TTC7A, KRT3, SLC35B1, ZBTB16, TRMT112, NANOS2, CTBS, MAP2K2, CCDC51, COL6A1, TMEM95, ALDH3B1, ADARB2-AS1, PRR34, RRP7A, HOXC4, CYB5R3,
RGS19, IFITM10, KCNE2, OGDH, OPRM1, ZDHHC19, PMM2, ARRDC2, WDR87, RASSF9, LINC00460, CDC37, CRAT, CEACAM21, SMYD5, RABEPK, TXNDC11, ZFTRAF1, TMEM205, NPM3, HAP1, TMED5, TNFAIP2, TMEM109, P4HB,
SMARCAL1, SIL1, LCOR, DDIT4, SEMA3B, RRAS, PCSK4, LRTOMT, USP49, RBKS, AA06, HLA-DOB, SZRD1, HOXB3, MST1, SMURF1, LAPTM5, RHBDF1, MYO7B, BET1L, TMEM143, RNPEPL1, EPN1, HACL2, KRT9,
SNX17, ALG3, SLC6A12, RPL8, TJP3, GPR62, SLC1A5, SFTPC, LOC100129476, MIA2, AVL9, GMPPB, ZDHHC24, SLIT3, BHLHE23, BMP15, ASCL3, AK2, DNPEP, STYXL1, MAP3K14, SLC35H1, XRCC4, PDLIM7, INF2,
KCNJ11, TERT, SEMA7A, COMT, ERLN, PIGV, ZACN, ARG1, TSSC4, LY6G6F, MGAT2, ADGRE3, BET1, CDH16, CADM3, BCKDK, ARHGAP30, YKT6, PFKL, GCLM, GMPR2, PAX8, SPACA4, GHRL, HCFC1R1,
CD2, TXN2, RTP3, MDH2, PERM1, FAM217A, FKBP2, CATSPERZ, SBNO2, TBC1D22A, CLDN19, PPP1R7, ORAI3, FXN, ZFAS1, BRMS1, SLC25A39, TKT, CLIC1, DESI1, AGPAT2, LRRFIP1, TBX1, ARPC1B, AAAS,
GARIN2, LYNX1, LOC155060, WARS1, CCDC86, LINC01555, GALNT8, TSR3, IMMP2L, LOC100128374, H1-9P, OR10C1, TMEM174, EEF1AKMT3, TRPM5, LMF1, BATF, USH1C, PDXK, GFRA4, ISLR, OXER1, CEACAM3, PFN1, MGC15705,
FNDC10, PRPF6, FARSB, HAGHL, PCYT2, LAP3, LOC100507506, LRRC43, UBXN10, TEX41, CDKL1, KIRREL3-AS3, CDPF1, ALS2CL, IGLV4-3, LCNL1, HSF1, EIF3M, TMEM92, MYH6, KCNIP3, FAH, TOM1, ABCA7, FOXP3,
MESP2, METTL27, B3GNT6, NCLN, SPATA16, GALK1, FHOD1, EPS8L1, CCR10, RUSF1, B4GALT1, ZC3H12A, SLC35F6, TESPA1, KCNJ5, PSAPL1, EDEM2, PEX11G, KIF6, RARG, PRDM8, GPR4, CLPP, NRBP1, SNX33,
ZSCAN32, BMP1, TRBC2, TREX1, NDUFB7, YIF1A, PTGES2, TTC27, OMG, ATP6V0C, ANKRD24, TMED9, GADD45B, CHCHD5, APOD, ESYT2, TMEM120A, ERVV-1, HSPB7, ZMAT5, HHLA1, CREBBP, TBC1D10C, LCN10, TBL3,
CPNE5, CDC42EP2, PLA2G1B, SPATC1L, TSLIG2, METTL5, PCDHGB5, DLEU1, GARIN3, ALDH3B2, KSR1, TNNT3, CYC1, RPS14, SDF2L1, MLST8, KCNQ1DN, KCNC3, ARSA, EIF5A, TRAF7, SNCB, ERF, NBPF3, BPIFC,
ESAM, C3, MYH7, GOT1, NLRP6, ZNF597, LY6D, NQO2, AGRP, SCAMP2, NECTIN1, CELA3B, CASP10, NUDT18, GANAB, MAF1, ATG13, VASN, DUSP3, MTG2, PSMD13, FNDC7, KCNJ6, GRN, C2CD4B,
ODAD1, GIMAP6, FGF10, PNMA3, GIP, SNCA, MAP3K6, GFUS, FAM3D, STARD8, SNAPC2, TPP1, GFI1B, PRR22, TXNRD2, PRSS36, RANGAP1, PTDSS1, NDUFB10, CLECL1, SLCO4A1, PLCB3, ARRDC1, POLE4, PHF7,
LOC100130700, EFTUD2, ASCC2, HNF4A, XBP1, EFEMP2, TAFAZZIN, NABP1, CRACR2B, CLEC3B, MCFD2, SH2D1A, GALE, SGK2, REC8, PRKAG1, PTCRA, GALNT5, SACK1A, ERN1, LMAN2, ITIH3, GADD45GIP1, DENND6B, ST6GALNAC4,
HEPACAM, TSLIG3A, ANO7, GLRX2, APOH, FADD, HES7, DRAP1, CCDC78, SURF4, PCK2, FBXO39, ACADVL, STK16, SMOX, KIF12, HOXB13, MPV17L, DNAH3, VWA1, EFR3A, PIGU, FASTK, MMP19, STAB2,
NPPA, JOSD2, HDDC3, PACS1, KRT34, NFKB2, FKBP8, ANTKMT, NTSR2, SLC12A9, MYADM, CCDC60, MYG1, GEMIN6, CSRNP1, ARFGAP1, GZMB, SHC1, PAGE1, ASB16, CSHL1, KIR2DL4, ELMOD3, HCRTR1, MRM1,
HSPB6, FEZ2, TELO2, AKT1S1, PML, HDLBP, SLC13A3, PRB3, MUC17, HADHA, PPIL3, PIK3CD-AS1, GORASP2, C20orf202, NFE2L1, SIGLEC5, PRDX5, IRAG1-AS1, MYDGF, SLC8B1, LINC00307, CMTM5, SDSL, BCL7B, AQP7,
IL1RAP, TMBIM1, PRELID1, C8orf33, RAB10, ANKRD30B, TYW3, ECSCR, PDYN, CAPZB, AIMP2, AMPD2, TMED1, DERL1, GALNT2, FSTL3, GJC2, ETHE1, TTC9C, HELZ2, CAPN12, IDE, STAG3L4, ABCB8, IMPDH1,
STX10, PFDN1, ATRAID, MPDU1, EHBP1L1, ITIH2, AIF1, PREB, PRB1, ZNF876P, APOL5, PRND, CHRND, AAMP, SLC25A10, UNC93B1, AMBN, TMCO5A, SCGB1D2, GHDC, ALDOC, ITGA5, HMGA1, TTC23, CAMP,
CFAP100, WDR41, ZFYVE28, MUL1

Gene list: NCIH1876
disease: carcinoma; classic small cell lung cancer (lung primary) (Cell Line Ontology, CLO_0008027)
